GO term: serine-type endopeptidase activity
Species: Schizosaccharomyces pombe
Database: Gene Ontology annotations
Description: Catalysis of the hydrolysis of internal, alpha-peptide bonds in a polypeptide chain by a catalytic mechanism that involves a catalytic triad consisting of a serine nucleophile that is activated by a proton relay involving an acidic residue (e.g. aspartate or glutamate) and a basic residue (usually histidine).
Identifier: GO:0004252
Parent terms: is a endopeptidase activity; is a serine-type peptidase activity
Aspect: molecular function
Evidence codes: EXP inferred from experiment; IBA biological aspect of ancestor; IDA direct assay; IEA electronic annotation; IMP mutant phenotype

Genes annotated directly (10):
- htr11 (serine protease): enables, IBA
- htr12 (serine protease): enables, IEA; IBA
- isp6 (vacuolar serine protease Isp6): enables, IDA PMID:11115118; IEA; IBA
- krp1 (kexin): enables, IDA (has input krp1; part of protein processing) PMID:10931354; IDA (has input krp1) PMID:11115118; IDA (has input map2; part of conjugation with cellular fusion) PMID:7813430; IDA (has input krp1; part of protein processing) PMID:9388669; 3 more
- ppp16 (acylpeptide hydrolase): enables, IBA
- psp3 (serine protease Psp3): enables, IDA PMID:11115118; IEA; IBA
- rbd1 (rhomboid protease): enables, EXP (has input msp1) PMID:20621843; IEA; IBA
- rbd2 (rhomboid protease Rbd2): enables, EXP (has input sre2) PMID:27655872; IEA; IBA
- rbd3 (mitochondrial rhomboid family peptidase Rbd3): enables, IEA; IBA
- rbd4 (rhomboid family protease): enables, IEA; IBA

Genes annotated directly: enables, IEA (6):
tpp2, dpp2, lon1, mmp1, sec11, mmp2
